increased lymphocyte cell number
Mus musculus, Mouse Genome Informatics, Mammalian Phenotype annotations of single-gene genotypes

greater than normal number of the cells involved in adaptive immune reactions of the body in most inflammatory and autoimmune diseases, including B cells, T cells and natural killer cells

Identifier: MP:0005013
Synonyms: increased lymphocyte count
Parent terms: is a increased leukocyte cell number; is a abnormal lymphocyte cell number
Child terms with annotated genes: increased B cell number (268); increased T cell number (470); increased NK cell number (76); increased large unstained cell number (38)
Further genes annotated only to more specific terms: 629

Genes whose perturbation gives this phenotype (164):
- Bcl2l11: Bcl2l11<em1(IMPC)H>/Bcl2l11<em1(IMPC)H>
- Aspscr1: Aspscr1<em1(IMPC)Tcp>/Aspscr1<em1(IMPC)Tcp>
- Itch: Itch<tm1b(EUCOMM)Hmgu>/Itch<tm1b(EUCOMM)Hmgu>
- Synj1: Synj1<tm1b(EUCOMM)Wtsi>/Synj1<+>
- Muc2: Muc2<wnn>/Muc2<wnn> PMID:18318598
- Txnip: Txnip<tm1Yu>/Txnip<tm1Yu> PMID:15723808
- Fzd1: Fzd1<em1(IMPC)Mbp>/Fzd1<em1(IMPC)Mbp>
- Cdh10: Cdh10<tm2b(KOMP)Wtsi>/Cdh10<tm2b(KOMP)Wtsi>
- Cd209a: Cd209a<tm1.1Cfg>/Cd209a<tm1.1Cfg> PMID:23118208
- Ube2b: Ube2b<tm1b(EUCOMM)Wtsi>/Ube2b<+>
- Timd4: Timd4<tm1Wouy>/Timd4<tm1Wouy> PMID:20421466
- Gfi1b: Gfi1b<tm1b(EUCOMM)Hmgu>/Gfi1b<+>
- Mgrn1: Mgrn1<em1(IMPC)Tcp>/Mgrn1<+>
- Tcim: Tcim<tm1Icle>/Tcim<tm1Icle> PMID:24937306
- Ube3c: Ube3c<tm1b(EUCOMM)Hmgu>/Ube3c<tm1b(EUCOMM)Hmgu>
- Ckb: Ckb<tm1.1(KOMP)Wtsi>/Ckb<tm1.1(KOMP)Wtsi>
- Itgb2: Itgb2<tm1Bay>/Itgb2<tm1Bay> PMID:8101543; Itgb2<tm1Bay>/Itgb2<tm1Bay> PMID:8700894; Itgb2<tm2Bay>/Itgb2<tm2Bay> PMID:9653089; 1 more
- Tnfaip3: Tnfaip3<tm1Ama>/Tnfaip3<tm1Ama> PMID:11009421
- Txlna: Txlna<tm1b(EUCOMM)Hmgu>/Txlna<tm1b(EUCOMM)Hmgu>
- Lpin3: Lpin3<tm1b(KOMP)Wtsi>/Lpin3<tm1b(KOMP)Wtsi>
- Cyp19a1: Cyp19a1<tm1Esi>/Cyp19a1<tm1Esi> PMID:15314222
- Tnf (tumor necrosis factor): Tnf<tm1Gkl>/Tnf<tm1Gkl> PMID:15832287; Tnf<tm1Ljo>/Tnf<tm1Ljo> PMID:15832287
- Cdc42: Cdc42<tm1b(EUCOMM)Hmgu>/Cdc42<+>
- Pik3cd: Pik3cd<Gt(OST451938)Lex>/Pik3cd<Gt(OST451938)Lex>
- Gmps: Gmps<em1(IMPC)Tcp>/Gmps<+>
- Taf15: Taf15<em1(IMPC)Mbp>/Taf15<em1(IMPC)Mbp>
- Nfkb2: Nfkb2<Lym1>/Nfkb2<+> PMID:18025196
- Avp: Avp<tm1b(EUCOMM)Wtsi>/Avp<+>
- Ltbr: Ltbr<tm1Kpf>/Ltbr<tm1Kpf> PMID:9697836
- Cdc7: Cdc7<tm1.1(KOMP)Vlcg>/Cdc7<+>
- Mmp9: Mmp9<tm1Tvu>/Mmp9<tm1Tvu> PMID:14764732
- Dh: Dh/Dh<+>
- C8a: C8a<tm1b(EUCOMM)Hmgu>/C8a<tm1b(EUCOMM)Hmgu>
- Lta (lymphotoxin A): Lta<tm1Jods>/Lta<tm1Jods> PMID:9565643; Lta<tm1.1(KOMP)Vlcg>/Lta<tm1.1(KOMP)Vlcg>
- Atl2: Atl2<tm2b(EUCOMM)Hmgu>/Atl2<+>
- Lox (lysyl oxidase): Lox<tm1.1Khki>/Lox<tm1.1Khki> PMID:29579155
- Il27ra: Il27ra<tm1Fjs>/Il27ra<tm1Fjs> PMID:15585875
- Rmrp: Rmrp<em1(IMPC)Ccpcz>/Rmrp<+>
- Usp32: Usp32<em1(IMPC)Mhzh>/Usp32<+>
- Cish: Cish<tm1.2Cdon>/Cish<tm1.2Cdon> PMID:23727894
- Zfp469: Zfp469<em1(IMPC)Mbp>/Zfp469<em1(IMPC)Mbp>
- Hnrnph1 (heterogeneous nuclear ribonucleoprotein H1): Hnrnph1<tm1b(KOMP)Wtsi>/Hnrnph1<+>
- Lcn2: Lcn2<tm1Mrgr>/Lcn2<tm1Mrgr> PMID:21507940
- Nlrp3: Nlrp3<tm3.1Hhf>/Nlrp3<+> PMID:22558291
- Selplg: Selplg<tm1Rpmc>/Selplg<tm1Rpmc> PMID:11927621
- Lgals2: Lgals2<tm1.1Cfg>/Lgals2<tm1.1Cfg> PMID:23118208
- Iqgap1: Iqgap1<tm1b(EUCOMM)Wtsi>/Iqgap1<tm1b(EUCOMM)Wtsi>
- Fasl: Fasl<gld>/Fasl<gld> PMID:6693832
- Ewsr1: Ewsr1<tm1b(EUCOMM)Wtsi>/Ewsr1<+>
- Uhrf2: Uhrf2<tm1b(EUCOMM)Wtsi>/Uhrf2<tm1b(EUCOMM)Wtsi>
- Lhcgr (luteinizing hormone/choriogonadotropin receptor): Lhcgr<tm1(KOMP)Vlcg>/Lhcgr<tm1(KOMP)Vlcg>
- Cps1: Cps1<em1(IMPC)H>/Cps1<+>
- Macroh2a1: Macroh2a1<tm1.1Oxbo>/Macroh2a1<tm1.1Oxbo> PMID:31439048
- Tst: Tst<tm1(KOMP)Vlcg>/Tst<tm1(KOMP)Vlcg>
- Zfand2b: Zfand2b<tm1Otin>/Zfand2b<tm1Otin> PMID:26692333
- Scarf1 (scavenger receptor class F, member 1): Scarf1<tm1Tkms>/Scarf1<tm1Tkms> PMID:23892722
- Tbkbp1 (TBK1 binding protein 1): Tbkbp1<tm1b(EUCOMM)Wtsi>/Tbkbp1<tm1b(EUCOMM)Wtsi>
- Cybb: Cybb<tm1Din>/Cybb<tm1Din> PMID:27096368
- Pdlim7: Pdlim7<Gt(OST445990)Lex>/Pdlim7<Gt(OST445990)Lex> PMID:24278323
- Clec4g: Clec4g<tm1.1Cfg>/Clec4g<tm1.1Cfg> PMID:23118208
- Cxcr4: Cxcr4<em1(IMPC)Mbp>/Cxcr4<+>
- Setd3: Setd3<tm1.1(NCOM)Mfgc>/Setd3<tm1.1(NCOM)Mfgc>
- Irf4: Irf4<tm1Mak>/Irf4<tm1Mak> PMID:8999800
- Mboat7: Mboat7<tm1b(KOMP)Wtsi>/Mboat7<+>
- Stat1: Stat1<tm2b(EUCOMM)Wtsi>/Stat1<tm2b(EUCOMM)Wtsi>
- Dennd5b (DENN domain containing 5B): Dennd5b<em1(IMPC)Tcp>/Dennd5b<em1(IMPC)Tcp>
- Chrna7: Chrna7<tm1Bay>/Chrna7<tm1Bay> PMID:18083057
- Epas1: Epas1<tm1.1Fsl>/Epas1<+> PMID:23640890
- Tent4a: Tent4a<tm1b(EUCOMM)Hmgu>/Tent4a<tm1b(EUCOMM)Hmgu>
- Pdcd1: Pdcd1<tm1Hon>/Pdcd1<tm1Hon> PMID:9796923
- Mamld1 (mastermind-like domain containing 1): Mamld1<tm1.1(NCOM)Mfgc>/Y
- Ubr7 (ubiquitin protein ligase E3 component n-recognin 7 (putative)): Ubr7<em1(IMPC)Tcp>/Ubr7<em1(IMPC)Tcp>
- Slc12a2: Slc12a2<em1Dlp>/Slc12a2<em1Dlp> PMID:31655271
- Rspo1 (R-spondin 1): Rspo1<tm2b(KOMP)Wtsi>/Rspo1<tm2b(KOMP)Wtsi>
- Susd6: Susd6<tm1b(KOMP)Wtsi>/Susd6<tm1b(KOMP)Wtsi>
- Jak2: Jak2<tm1.1Jlvl>/Jak2<tm1.1Jlvl> PMID:20472827
- Galnt1: Galnt1<tm1.1Jxm>/Galnt1<tm1.1Jxm> PMID:17923703
- Egr1: Egr1<tm1Jmi>/Egr1<tm1Jmi> PMID:17420284; Egr1<tm1b(NCOM)Mfgc>/Egr1<+>
- Pld4: Pld4<em1(IMPC)Mbp>/Pld4<em1(IMPC)Mbp>
- Ank1 (ankyrin 1, erythroid): Ank1<ity16>/Ank1<ity16> PMID:23390527
- Gp6: Gp6<tm2b(EUCOMM)Hmgu>/Gp6<tm2b(EUCOMM)Hmgu>
- Bmal1: Bmal1<tm1Bra>/Bmal1<tm1Bra> PMID:21799179
- Mtus1: Mtus1<Gt(RRA048)Byg>/Mtus1<Gt(RRA048)Byg> PMID:22200760
- Ly6a: Ly6a<tm1Pmf>/Ly6a<tm1Pmf> PMID:12393491
- Trim39: Trim39<tm1b(EUCOMM)Hmgu>/Trim39<tm1b(EUCOMM)Hmgu>
- Mfng: Mfng<tm1.1Cfg>/Mfng<tm1.1Cfg> PMID:23118208
- Pawr: Pawr<tm1Jmos>/Pawr<tm1Jmos> PMID:12970181
- Abcb4: Abcb4<em1(IMPC)H>/Abcb4<em1(IMPC)H>
- Pla1a: Pla1a<em1Appsc>/Pla1a<em1Appsc> PMID:35955693
- Stx11: Stx11<em1(IMPC)Mbp>/Stx11<em1(IMPC)Mbp>
- Irf8: Irf8<tm1Hor>/Irf8<tm1Hor> PMID:8861914
- Il5: Il5<tm1Kopf>/Il5<tm1Kopf> PMID:8551223
- Iqcm: Iqcm<em1(IMPC)Tcp>/Iqcm<+>
- Il2ra: Il2ra<tm1Dw>/Il2ra<tm1Dw> PMID:7584142
- Icam1: Icam1<tm1Jcgr>/Icam1<tm1Jcgr> PMID:7911822; Icam1<tm1Bay>/Icam1<tm1Bay> PMID:9636189
- Rexo2: Rexo2<tm1b(EUCOMM)Wtsi>/Rexo2<+>
- Gnai2: Gnai2<tm1Lbi>/Gnai2<tm1Lbi> PMID:17360531
- Nfatc2: Nfatc2<tm1Srf>/Nfatc2<tm1Srf> PMID:9442388
- Csf3: Csf3<em1(IMPC)H>/Csf3<em1(IMPC)H>
- Thbs1: Thbs1<tm1Hyn>/Thbs1<tm1Hyn> PMID:9486968
- Zfp420: Zfp420<tm1b(EUCOMM)Hmgu>/Zfp420<tm1b(EUCOMM)Hmgu>
- Gsdma3: Gsdma3<tm1(KOMP)Vlcg>/Gsdma3<tm1(KOMP)Vlcg>
- Tlx1: Tlx1<tm1Sjk>/Tlx1<tm1Sjk> PMID:7908720
- Nsg1: Nsg1<tm1.1(KOMP)Vlcg>/Nsg1<tm1.1(KOMP)Vlcg>
- Zswim1: Zswim1<tm1b(KOMP)Mbp>/Zswim1<tm1b(KOMP)Mbp>
- Rubcn: Rubcn<em1Dgre>/Rubcn<em1Dgre> PMID:27096368
- Lgmn: Lgmn<tm1Ihn>/Lgmn<tm1Ihn> PMID:19106291
- Atg4b: Atg4b<tm1b(EUCOMM)Hmgu>/Atg4b<tm1b(EUCOMM)Hmgu>
- Bdp1: Bdp1<em1(IMPC)Tcp>/Bdp1<+>
- Rnf149: Rnf149<em1Staa>/Rnf149<em1Staa> PMID:37031316
- Ric8b: Ric8b<tm1b(EUCOMM)Hmgu>/Ric8b<+>
- Suz12: Suz12<Plt8>/Suz12<+> PMID:18416604
- Timd2: Timd2<tm1(GAL4)Pdre>/Timd2<tm1(GAL4)Pdre> PMID:16982865
- Iglc1: Iglc1<tm1Ust>/Iglc1<tm1Ust> PMID:11257137
- Cxcl9: Cxcl9<tm1b(EUCOMM)Wtsi>/Cxcl9<tm1b(EUCOMM)Wtsi>
- Tnfrsf1a: Tnfrsf1a<tm2b(EUCOMM)Wtsi>/Tnfrsf1a<tm2b(EUCOMM)Wtsi>
- Amdhd1: Amdhd1<tm2b(EUCOMM)Hmgu>/Amdhd1<tm2b(EUCOMM)Hmgu>
- Rgsc14: Rgsc14/Rgsc14<+>
- Ptpn11: Ptpn11<tm1Bgn>/Ptpn11<+> PMID:15273746
- Bbs5: Bbs5<tm1b(EUCOMM)Wtsi>/Bbs5<tm1b(EUCOMM)Wtsi>
- Bnc1: Bnc1<em1(IMPC)H>/Bnc1<em1(IMPC)H>
- Pfkfb2: Pfkfb2<tm1b(KOMP)Wtsi>/Pfkfb2<tm1b(KOMP)Wtsi>
- Scarb2: Scarb2<em2(IMPC)Tcp>/Scarb2<em2(IMPC)Tcp>
- B4galt1: B4galt1<tm1Yiw>/B4galt1<tm1Yiw> PMID:12714507
- Tmem100: Tmem100<tm1e.1(KOMP)Wtsi>/Tmem100<+>
- Traf1: Traf1<tm1Tsi>/Traf1<tm1Tsi> PMID:11672546
- Epg5: Epg5<em1(IMPC)H>/Epg5<em1(IMPC)H>
- Wnt3a: Wnt3a<em1(IMPC)Ccpcz>/Wnt3a<+>
- Lamp1: Lamp1<em1(IMPC)Mbp>/Lamp1<em1(IMPC)Mbp>
- Foxp3: Foxp3<tm1Tch>/Y PMID:16275384
- Csf2ra: Csf2ra<em1Szut>/Csf2ra<em1Szut> PMID:35043685
- Fndc3a: Fndc3a<em1(IMPC)Tcp>/Fndc3a<em1(IMPC)Tcp>
- Rgsc15: Rgsc15/Rgsc15<+>
- Cxcl13: Cxcl13<em2(IMPC)H>/Cxcl13<em2(IMPC)H>
- Ywhaz: Ywhaz<tm1b(EUCOMM)Hmgu>/Ywhaz<+>
- Spi1: Spi1<tm1.3Dgt>/Spi1<tm1.3Dgt> PMID:16311598
- Ltb: Ltb<tm1Kpf>/Ltb<tm1Kpf> PMID:9256477
- Chia1: Chia1<tm1.1Lof>/Chia1<tm1.1Lof> PMID:21836154
- Chd8: Chd8<em1(IMPC)Mbp>/Chd8<+>
- Dtnbp1: Dtnbp1<tm1b(EUCOMM)Hmgu>/Dtnbp1<tm1b(EUCOMM)Hmgu>
- Alg1: Alg1<tm1b(KOMP)Wtsi>/Alg1<+>
- Ryk: Ryk<em1(IMPC)Mbp>/Ryk<+>
- Clock: Clock<em1(IMPC)Ccpcz>/Clock<em1(IMPC)Ccpcz>
- Sh2b3: Sh2b3<tm1Paw>/Sh2b3<tm1Paw> PMID:20458146
- Nedd4: Nedd4<tm2b(EUCOMM)Hmgu>/Nedd4<+>
- Spp1: Spp1<tm1Blh>/Spp1<tm1Blh> PMID:12714436
- Ttc28: Ttc28<tm1b(EUCOMM)Hmgu>/Ttc28<tm1b(EUCOMM)Hmgu>
- Ncoa3: Ncoa3<tm1Jxu>/Ncoa3<tm1Jxu> PMID:16675958
- Rnase11: Rnase11<em1(IMPC)Mbp>/Rnase11<em1(IMPC)Mbp>
- Fstl1 (follistatin-like 1): Fstl1<tm1b(EUCOMM)Hmgu>/Fstl1<tm1b(EUCOMM)Hmgu>
- Pcsk1: Pcsk1<tm1Dfs>/Pcsk1<tm1Dfs> PMID:22396549
- Spta1: Spta1<sph-ha>/Spta1<sph-ha> PMID:1934076
- Slc35c1: Slc35c1<tm1Cknr>/Slc35c1<tm1Cknr> PMID:17276979
- Fas (Fas cell surface death receptor): Fas<tm1Osa>/Fas<tm1Osa> PMID:7581453
- Plau: Plau<tm1Mlg>/Plau<tm1Mlg> PMID:10880388
- Sun1: Sun1<tm1b(EUCOMM)Wtsi>/Sun1<tm1b(EUCOMM)Wtsi>
- Card11: Card11<em1(IMPC)Ccpcz>/Card11<em1(IMPC)Ccpcz>
- Glra2: Glra2<tm1b(KOMP)Wtsi>/Y
- Lgals9: Lgals9<tm1.1Cfg>/Lgals9<tm1.1Cfg> PMID:23118208
- Rpa1: Rpa1<tm1Wed>/Rpa1<+> PMID:15965476
- Ly86: Ly86<tm1a(KOMP)Wtsi>/Ly86<tm1a(KOMP)Wtsi>; Ly86<tm1a(KOMP)Wtsi>/Ly86<+>
- Hcrt: Hcrt<tm1.1(KOMP)Vlcg>/Hcrt<tm1.1(KOMP)Vlcg>
- Ang: Ang<tm1Dats>/Ang<tm1Dats> PMID:27518564
- Stim1: Stim1<em1(IMPC)Mbp>/Stim1<+>
